Organism: Homo sapiens
Source: GenCC gene-disease validity submissions

Genes (1):
- NOP56 (NOP56 ribonucleoprotein): definitive (autosomal dominant, Ambry Genetics); strong (autosomal dominant, Labcorp Genetics (formerly Invitae)) PMID:21683323 PMID:22492559; supportive (autosomal dominant, Orphanet)

Disease: spinocerebellar ataxia type 36
Identifier: MONDO:0013594
